# Amex_153, allen brain

Organism: Homo sapiens
Source: Human Reference Atlas ASCT+B tables
Organ: allen brain
References: Siletti, Kimberly et al. 2022. "Transcriptomic diversity of cell types across the adult human brain." bioRxiv. https://doi.org/10.1101/2022.10.12.511898; https://doi.org/10.1101/2022.10.12.511898

Gene markers (3):
RP11-421N8.3, FER1L6-AS2, PPP1R1C

Located in: amygdaloid complex
